Congenital Hemivertebra
Homo sapiens, Harmonizome dataset DisGeNET Gene-Disease Associations

Link: https://www.disgenet.org/browser/0/1/0/C0265677
Set type: disease
Association: gene-disease associations curated from genetic association studies
Measurement: genetic association by data aggregation from genome-wide association and other genetic association studies

Genes (49):
ATRX, B3GLCT, CCDC22, CD38, CD6, CDK10, CHD7, DLL3, DVL1, DVL3, EBP, FANCB, FZD2, GLI3, HES7, IKBKG, INPP5E, JAG1, KDM6A, KMT2D, KYNU, LFNG, MBTPS2, MESP2, MNX1,
MYH3, ORC1, POR, PTCH1, PTCH2, PUF60, RAP1A, RAP1B, RIPPLY2, ROR2, SEMA3E, SH2B1, SHH, SIX6, SON, SOX2, SUFU, TBC1D24, TBX2, TBX6, TMCO1, WASHC5, WNT5A, WNT7A
